Organism: Homo sapiens
Source: RegNetwork

Targets (5):
AFF1, AFF4, ARID1A, CBX8, MLLT10

Regulator: MLLT1 (MLLT1 super elongation complex subunit)
